Organism: Homo sapiens
Source: Gene Ontology annotations
Aspect: cellular component
Evidence codes: IBA biological aspect of ancestor; IDA direct assay; IEA electronic annotation; ISS sequence or structural similarity

Genes annotated directly (5):
- HSPA5 (heat shock protein family A (Hsp70) member 5): part of, IDA PMID:18400946; IBA; IEA
- PDIA6 (protein disulfide isomerase family A member 6): part of, ISS
- DNAJC10 (DnaJ heat shock protein family (Hsp40) member C10): part of, IDA PMID:18400946
- HYOU1 (hypoxia up-regulated 1): part of, IBA; IEA
- MZB1 (marginal zone B and B1 cell specific protein): part of, ISS; IBA; IEA

Genes annotated directly: part of, IEA (6):
PPIB, UGT1A1, P4HB, HSP90B1, SDF2L1, DNAJB11

GO term: endoplasmic reticulum chaperone complex
A protein complex that is located in the endoplasmic reticulum and is composed of chaperone proteins, including BiP, GRP94; CaBP1, protein disulfide isomerase (PDI), ERdj3, cyclophilin B, ERp72, GRP170, UDP-glucosyltransferase, and SDF2-L1.
Identifier: GO:0034663
Synonyms: ER chaperone complex
Parent terms: is a endoplasmic reticulum protein-containing complex
